Relations of Homo sapiens ADGRG4 in MSigDB transcription factor motif sets, through Pathway Commons

ADGRG4 has its expression controlled by ATF3; BACH1; HLF; JUN; MYB; REPIN1; SRF; STAT6.